Disease: dermatomyositis
Species: Caenorhabditis elegans
Database: Alliance of Genome Resources disease annotations
Description: A myositis that results in inflammation located in muscle or located in skin where a skin rash is often seen prior to the onset of muscle weakness. The disease may result from either a viral infection or an autoimmune reaction.
Identifier: DOID:10223
Synonyms: dermatopolymyositis; polymyositis-dermatomyositis; polymyositis with skin involvement
Parent terms: is a polymyositis; is a skin disease; is a connective tissue disease
Child terms with annotated genes: panniculitis (4)
Evidence codes: IEA electronic annotation

Associated genes (12):
- scav-5 (SCAVenger receptor (CD36 family) related): marker via orthology, IEA based on CD36 (Hsa)
- scav-6 (SCAVenger receptor (CD36 family) related): marker via orthology, IEA based on CD36 (Hsa)
- scav-2 (SCAVenger receptor (CD36 family) related): marker via orthology, IEA based on CD36 (Hsa)
- sax-3 (Protein sax-3): marker via orthology, IEA based on ROBO1 (Hsa)
- W01C8.5 (DM13 domain-containing protein): marker via orthology, IEA based on THBD (Hsa)
- scav-4 (SCAVenger receptor (CD36 family) related): marker via orthology, IEA based on CD36 (Hsa)
- slt-1 (Slit homolog 1 protein): marker via orthology, IEA based on SLIT2 (Hsa)
- scav-1 (SCAVenger receptor (CD36 family) related): marker via orthology, IEA based on CD36 (Hsa)
- aars-2 (Alanine--tRNA ligase, cytoplasmic): implicated via orthology, IEA based on ALA1 (Sce)
- scav-3 (Sensory neuron membrane protein 2): marker via orthology, IEA based on CD36 (Hsa)
- sta-1 (Signal transducer and activator of transcription 1): implicated via orthology, IEA based on STAT4 (Hsa)
- K03B8.6 (uncharacterized protein): marker via orthology, IEA based on MMP9 (Hsa)

Further genes annotated to more specific terms (4):
- nhr-48 (Nuclear hormone receptor family member nhr-48;Nuclear receptor domain-containing protein)
- gst-23 (Glutathione S-transferase)
- daf-12 (Nuclear hormone receptor HR3;Nuclear hormone receptor family member daf-12)
- gst-10 (Glutathione S-transferase P 10;glutathione transferase)
